ABeta amyloidosis, Arctic type ORPHA:324723
Homo sapiens, Enrichr library Orphanet Augmented 2021

Set type: genes associated with a disease
Resource: http://www.orphadata.org/

Genes (101):
- ITGAV (integrin subunit alpha V)
- RASAL2 (RAS protein activator like 2)
- AMOTL2 (angiomotin like 2)
- SCARA3 (scavenger receptor class A member 3)
- NCKAP1 (NCK associated protein 1)
- PSD3 (pleckstrin and Sec7 domain containing 3)
- EGFR (epidermal growth factor receptor)
- PLK2 (polo like kinase 2)
- SH3RF1 (SH3 domain containing ring finger 1)
- NUAK1 (NUAK family kinase 1)
- CAMSAP2 (calmodulin regulated spectrin associated protein family member 2)
- PTPRK (protein tyrosine phosphatase receptor type K)
- PTPN21 (protein tyrosine phosphatase non-receptor type 21)
- ZNF112 (zinc finger protein 112)
- PTPRF (protein tyrosine phosphatase receptor type F)
- AHNAK2 (AHNAK nucleoprotein 2)
- CCN1 (cellular communication network factor 1)
- SHROOM2 (shroom family member 2)
- PALLD (palladin, cytoskeletal associated protein)
- PFN2 (profilin 2)
- TBC1D16 (TBC1 domain family member 16)
- WFS1 (wolframin ER transmembrane glycoprotein)
- CCN2 (cellular communication network factor 2)
- TANC1 (tetratricopeptide repeat, ankyrin repeat and coiled-coil containing 1)
- CDC42BPB (CDC42 binding protein kinase beta)
- EPHA2 (EPH receptor A2)
- ENAH (ENAH actin regulator)
- DAB2IP (DAB2 interacting protein)
- CD276 (CD276 molecule)
- LAMB1 (laminin subunit beta 1)
- CDC42BPA (CDC42 binding protein kinase alpha)
- GPC1 (glypican 1)
- FSTL1 (follistatin like 1)
- SOX9 (SRY-box transcription factor 9)
- DPYSL3 (dihydropyrimidinase like 3)
- DOCK1 (dedicator of cytokinesis 1)
- TJP1 (tight junction protein 1)
- ARHGAP32 (Rho GTPase activating protein 32)
- ARHGEF17 (Rho guanine nucleotide exchange factor 17)
- HSPA12A (heat shock protein family A (Hsp70) member 12A)
- PTK2 (protein tyrosine kinase 2)
- SEPTIN10 (septin 10)
- CALD1 (caldesmon 1)
- PTPRG (protein tyrosine phosphatase receptor type G)
- PCDHGC3 (protocadherin gamma subfamily C, 3)
- TMEM132A (transmembrane protein 132A)
- PARVA (parvin alpha)
- STARD13 (StAR related lipid transfer domain containing 13)
- MYO1B (myosin IB)
- ADCY6 (adenylate cyclase 6)
- APP (amyloid beta precursor protein)
- GNA11 (G protein subunit alpha 11)
- YAP1 (Yes1 associated transcriptional regulator)
- UNC13B (unc-13 homolog B)
- CAP2 (cyclase associated actin cytoskeleton regulatory protein 2)
- MYO10 (myosin X)
- SH3D19 (SH3 domain containing 19)
- SNX7 (sorting nexin 7)
- RBFOX2 (RNA binding fox-1 homolog 2)
- FKBP9 (FKBP prolyl isomerase 9)
- APBB2 (amyloid beta precursor protein binding family B member 2)
- ASAP2 (ArfGAP with SH3 domain, ankyrin repeat and PH domain 2)
- ADGRL2 (adhesion G protein-coupled receptor L2)
- SH3PXD2B (SH3 and PX domains 2B)
- RAI14 (retinoic acid induced 14)
- DDAH1 (dimethylarginine dimethylaminohydrolase 1)
- EPB41L1 (erythrocyte membrane protein band 4.1 like 1)
- LRIG3 (leucine rich repeats and immunoglobulin like domains 3)
- GNG12 (G protein subunit gamma 12)
- LAMB2 (laminin subunit beta 2)
- RND3 (Rho family GTPase 3)
- TRIM2 (tripartite motif containing 2)
- ANTXR1 (ANTXR cell adhesion molecule 1)
- CPE (carboxypeptidase E)
- CHST3 (carbohydrate sulfotransferase 3)
- NAV2 (neuron navigator 2)
- CEP170B (centrosomal protein 170B)
- CNN3 (calponin 3)
- PLS3 (plastin 3)
- SMARCA1 (SNF2 related chromatin remodeling ATPase 1)
- KIRREL1 (kirre like nephrin family adhesion molecule 1)
- TRIO (trio Rho guanine nucleotide exchange factor)
- RAPH1 (Ras association (RalGDS/AF-6) and pleckstrin homology domains 1)
- LAMC1 (laminin subunit gamma 1)
- BCAR1 (BCAR1 scaffold protein, Cas family member)
- TSPAN9 (tetraspanin 9)
- WLS (Wnt ligand secretion mediator)
- DAG1 (dystroglycan 1)
- TEAD1 (TEA domain transcription factor 1)
- LIMCH1 (LIM and calponin homology domains 1)
- MPDZ (multiple PDZ domain crumbs cell polarity complex component)
- CCND1 (cyclin D1)
- CTNND1 (catenin delta 1)
- SH3BP4 (SH3 domain binding protein 4)
- HTRA1 (HtrA serine peptidase 1)
- FMNL2 (formin like 2)
- KITLG (KIT ligand)
- SYDE1 (synapse defective Rho GTPase activating protein 1)
- GOLM1 (golgi membrane protein 1)
- ATP9A (ATPase phospholipid transporting 9A)
- SCARB2 (scavenger receptor class B member 2)
